hypertrichotic osteochondrodysplasia Cantu type
Homo sapiens, Alliance of Genome Resources disease annotations

An osteochondrodysplasia that is characterized by congenital hypertrichosis, neonatal macrosomia, and cardiomegaly.

Identifier: DOID:0060569
Synonyms: Cantu syndrome; hypertrichosis-osteochondrodysplasia-cardiomegaly syndrome; hypertrichotic osteochondrodysplasia
Parent terms: is a osteochondrodysplasia; is a hypertrichosis; is a Cardiomegaly
Evidence codes: IAGP association of genotype and phenotype; IEA electronic annotation

Associated genes (2):
- ABCC9 (ATP binding cassette subfamily C member 9): implicated, IAGP | implicated via orthology, IEA based on Abcc9 (Mmu), abcc9 (Dre)
- KCNJ8 (potassium inwardly rectifying channel subfamily J member 8): implicated via orthology, IEA based on Kcnj8 (Mmu), kcnj8 (Dre)
